# 7SK snRNP (GO:0120259)

Organism: Mus musculus
Source: miEAA, GO Annotations indirect mature

microRNAs (9):
mmu-miR-344e-3p, mmu-miR-874-3p, mmu-miR-344d-3p, mmu-miR-374b-5p, mmu-miR-590-3p, mmu-miR-410-3p, mmu-miR-15a-5p, mmu-miR-377-3p, mmu-miR-369-3p
